Organism: Homo sapiens
Source: Alliance of Genome Resources disease annotations
Evidence codes: IAGP association of genotype and phenotype

Associated genes (1):
- EIF3F (eukaryotic translation initiation factor 3 subunit F): implicated, IAGP

Disease: autosomal recessive intellectual developmental disorder 67
An autosomal recessive intellectual developmental disorder that has material basis in homozygous mutation or compound heterozygous mutation in the EIF3F gene on chromosome 11p15.
Identifier: DOID:0081228
Synonyms: EIF3F-RELATED CONDITION; Mental Retardation, Autosomal Recessive 67; MRT67
Parent terms: is a autosomal recessive intellectual developmental disorder
